Organism: Rattus norvegicus
Source: Gene Ontology annotations
Aspect: biological process
Evidence codes: IBA biological aspect of ancestor; IDA direct assay; IEA electronic annotation; IMP mutant phenotype; ISO sequence orthology; ISS sequence or structural similarity

Genes annotated directly (15):
- Mir214 (microRNA 214): involved in, IDA (occurs in nephron tubule epithelium) PMID:21704009
- Hdac2 (histone deacetylase 2): involved in, IMP PMID:19553350
- Mad2l2 (mitotic arrest deficient 2 like 2): involved in, IMP PMID:27488450
- Myocd (myocardin): involved in, IMP (occurs in mesothelial cell) PMID:23270756
- Mir21 (microRNA 21): involved in, IDA (occurs in nephron tubule epithelium) PMID:21704009; ISO
- Ctnnb1 (catenin beta 1): acts upstream of or within, ISO | involved in, ISO
- Dab2 (DAB adaptor protein 2): involved in, IBA; IEA; ISO
- Ager (advanced glycosylation end product-specific receptor): involved in, IMP PMID:21743278
- Bmp2 (bone morphogenetic protein 2): acts upstream of or within, ISO | involved in, ISO
- Tgfb1 (transforming growth factor, beta 1): acts upstream of or within, ISO | involved in, ISS; IEA; ISO
- Glipr2 (GLI pathogenesis-related 2): involved in, IBA; ISO
- Isl1 (ISL LIM homeobox 1): involved in, IMP (occurs in epicardium) PMID:23270756; IMP PMID:23270756
- Olfm1 (olfactomedin 1): involved in, ISS
- Mdk (midkine): involved in, ISS; IEA; ISO
- Rgcc (regulator of cell cycle): acts upstream of, ISO | involved in, ISO

Genes annotated directly: involved in, ISO (20):
- Adam8 (ADAM metallopeptidase domain 8)
- Bambi (BMP and activin membrane-bound inhibitor)
- Bmp4 (bone morphogenetic protein 4)
- Crb2 (crumbs cell polarity complex component 2)
- Foxc1 (forkhead box C1)
- Foxm1 (forkhead box M1)
- Gcnt2 (glucosaminyl (N-acetyl) transferase 2)
- Il1b (interleukin 1 beta)
- Il6 (interleukin 6)
- Kdm1a (lysine demethylase 1A)
- Lef1 (lymphoid enhancer binding factor 1)
- Mir221 (microRNA 221)
- Mir222 (microRNA 222)
- Mtor (mechanistic target of rapamycin kinase)
- Ptk2 (protein tyrosine kinase 2)
- Smad2 (SMAD family member 2)
- Tgfb1i1 (transforming growth factor beta 1 induced transcript 1)
- Tgfbr1 (transforming growth factor, beta receptor 1)
- Tgfbr2 (transforming growth factor, beta receptor 2)
- Twist1 (twist family bHLH transcription factor 1)

Genes annotated directly: involved in, ISS; ISO (7):
- Alx1 (ALX homeobox 1)
- Pdpn (podoplanin)
- Tgfb2 (transforming growth factor, beta 2)
- Tgfb3 (transforming growth factor, beta 3)
- Loxl2 (lysyl oxidase-like 2)
- Sdcbp (syndecan binding protein)
- Agt (angiotensinogen)

Genes annotated directly: involved in, IEA; ISO (15):
Smad4, Zfp703, Col1a1, Wwtr1, Ezh2, Notch1, Smad3, Lrg1, Tcf7l2, Bmp7, Tbx20, Axin2, Snai1, Fermt2, Bcl9l

Further genes annotated to more specific terms (4):
- Eng (endoglin)
- Acvr1 (activin A receptor type 1)
- Jag1 (jagged canonical Notch ligand 1)
- Emp2 (epithelial membrane protein 2)

GO term: positive regulation of epithelial to mesenchymal transition
Any process that increases the rate, frequency, or extent of epithelial to mesenchymal transition. Epithelial to mesenchymal transition is where an epithelial cell loses apical/basolateral polarity, severs intercellular adhesive junctions, degrades basement membrane components and becomes a migratory mesenchymal cell.
Identifier: GO:0010718
Parent terms: is a regulation of epithelial to mesenchymal transition; is a positive regulation of cell differentiation; is a positive regulation of multicellular organismal process
Regulates: positively regulates epithelial to mesenchymal transition
Child terms with annotated genes: positive regulation of cardiac epithelial to mesenchymal transition (9)
